# regulation of cellular respiration

Organism: Saccharomyces cerevisiae S288C
Source: Gene Ontology annotations
Aspect: biological process
Evidence codes: IEA electronic annotation; IGI genetic interaction; IMP mutant phenotype

Any process that modulates the frequency, rate or extent of cellular respiration, the enzymatic release of energy from organic compounds.

Genes annotated directly (6):
- HAP2 (transcription activator HAP2): involved in, IMP PMID:2182199
- HAP1 (Hap1p): involved in, IMP PMID:2182199; IGI with CYC1 PMID:2851658
- HAP5 (Hap5p): involved in, IGI with HAP4 PMID:7828851
- TAR1 (Tar1p): involved in, IGI with RPO41 PMID:18622616; IEA
- HAP4 (transcription factor HAP4): involved in, IMP PMID:2676721
- HAP3 (Hap3p): involved in, IMP PMID:2182199

Further genes annotated to more specific terms (2):
- MYG1 (Myg1p)
- SOD1 (superoxide dismutase SOD1)

Identifier: GO:0043457
Parent terms: is a regulation of generation of precursor metabolites and energy
Regulates: regulates cellular respiration
Child terms with annotated genes: negative regulation of cellular respiration (1); positive regulation of cellular respiration (1)
